Organism: Homo sapiens
Source: Harmonizome dataset GeneRIF Biological Term Annotations
Set type: biological term
Association: gene-biological term associations from literature-supported statements describing functions of genes
Measurement: association by literature curation

Genes (20):
- APAF1 (apoptotic peptidase activating factor 1)
- ASXL1 (ASXL transcriptional regulator 1)
- CALM1 (calmodulin 1)
- CASP1 (caspase 1)
- EXO1 (exonuclease 1)
- FTO (FTO alpha-ketoglutarate dependent dioxygenase)
- HLA-DRB1 (major histocompatibility complex, class II, DR beta 1)
- MSH2 (mutS homolog 2)
- MSH3 (mutS homolog 3)
- MSH6 (mutS homolog 6)
- MTHFR (methylenetetrahydrofolate reductase)
- NMNAT1 (nicotinamide nucleotide adenylyltransferase 1)
- NMNAT2 (nicotinamide nucleotide adenylyltransferase 2)
- NMNAT3 (nicotinamide nucleotide adenylyltransferase 3)
- NOS1 (nitric oxide synthase 1)
- NOS2 (nitric oxide synthase 2)
- POLK (DNA polymerase kappa)
- SLC46A1 (solute carrier family 46 member 1)
- TGFBR2 (transforming growth factor beta receptor 2)
- TRPM8 (transient receptor potential cation channel subfamily M member 8)

Gene set: mononucleotide
